Gene set: klk7
Organism: Homo sapiens
Source: Harmonizome dataset GeneRIF Biological Term Annotations
Set type: biological term
Association: gene-biological term associations from literature-supported statements describing functions of genes
Measurement: association by literature curation
kallikrein-related peptidase 7. This gene encodes a member of the kallikrein subfamily of serine proteases. These enzymes have diverse physiological functions and many kallikrein genes are biomarkers for cancer. The encoded protein has chymotrypsin-like activity and plays a role in the proteolysis of intercellular cohesive structures that precedes desquamation, the shedding of the outermost layer of the epidermis. The encoded protein may play a role in cancer invasion and metastasis, and increased expression of this gene is associated with unfavorable prognosis and progression of several types of cancer. Polymorphisms in this gene may play a role in the development of atopic dermatitis. Alternatively spliced transcript variants encoding multiple isoforms have been observed for this gene, which is one of fifteen kallikrein subfamily members located in a gene cluster on chromosome 19. [provided by RefSeq, May 2011] (NCBI Entrez Gene Database, 5650)

Genes (12):
- FN1 (fibronectin 1)
- CASP14 (caspase 14)
- SPINK5 (serine peptidase inhibitor Kazal type 5)
- KLK14 (kallikrein related peptidase 14)
- KLK7 (kallikrein related peptidase 7)
- IL4 (interleukin 4)
- CAMP (cathelicidin antimicrobial peptide)
- KLK5 (kallikrein related peptidase 5)
- MMP9 (matrix metallopeptidase 9)
- SPINK9 (serine peptidase inhibitor Kazal type 9)
- IL13 (interleukin 13)
- FLG (filaggrin)
